# AUGGGGU

Organism: Homo sapiens
Source: miEAA, miRBase Seed family mature

microRNAs (1):
hsa-miR-6890-5p
